Lung fibrosis
Mus musculus, miEAA, miRPathDB WikiPathways mature

microRNAs (6):
mmu-miR-410-5p mmu-miR-29b-2-5p mmu-miR-26a-1-3p mmu-miR-3090-5p mmu-miR-877-3p mmu-miR-346-3p
